Organism: Danio rerio
Source: Alliance of Genome Resources disease annotations
Evidence codes: IEA electronic annotation

Associated genes (7):
- foxp3a (forkhead box P3a): marker via orthology, IEA based on FOXP3 (Hsa)
- foxp3b (forkhead box P3b): marker via orthology, IEA based on FOXP3 (Hsa)
- mhc2d8.45b1 (major histocompatibility complex class II d8.45b1): implicated via orthology, IEA based on HLA-DQB1 (Hsa), HLA-DRB1 (Hsa)
- mhc2dab (major histocompatibility complex class II DAB gene): implicated via orthology, IEA based on HLA-DQB1 (Hsa), HLA-DRB1 (Hsa)
- mhc2dbb (major histocompatibility complex class II DBB gene): implicated via orthology, IEA based on HLA-DQB1 (Hsa), HLA-DRB1 (Hsa)
- mhc2dcb (major histocompatibility complex class II DCB gene): implicated via orthology, IEA based on HLA-DQB1 (Hsa), HLA-DRB1 (Hsa)
- mhc2dgb (major histocompatibility complex class II DGB gene): implicated via orthology, IEA based on HLA-DQB1 (Hsa), HLA-DRB1 (Hsa)

Disease: multidrug-resistant tuberculosis
A tuberculosis that is resistant to isoniazid and rifampicin, the two most powerful first-line anti-TB drugs.
Identifier: DOID:401
Synonyms: drug-resistant tuberculosis; MDR tuberculosis; multi-drug resistant tuberculosis
Parent terms: is a tuberculosis
